# gga-miR-7480-3p

Organism: Gallus gallus
Source: miRDB v6.0
Method: targets predicted by MirTarget, scored from 50 to 100; a score above 80 is most likely real

Predicted targets, score 80 to 90 (61):
ABAT, ACSS1A, ACTG1, ADAMTS5, ARHGAP21, BCOR, BTD, CCDC28A, CEP350, COLEC11, COMMD10, CTSC, DENND5A, DMRT3, ELAVL4, ELFN1, ENC1, ENO4, FAM155A, FRRS1L, G2E3, GABRA4, GTF2A1, HELZ, HIGD1C,
IFTAP, KCNK13, KEL, KERA, KMT5A, LHX9, LIN28B, LOC421690, LOC428499, LRFN2, MAPK8, MEX3B, MMADHC, MXD1, MYH1B, NAP1L1, NFXL1, NSUN7, PEX5L, POLH, PSMC3IP, RAB41, RBMS3, REPS2, SLC1A4,
SNX29, SRPX, SYNGAP1, SYT4, TIAL1, TMEM129, TTBK2, UBE2W, XAF1, ZFYVE9, ZNF148

Predicted targets, score 90 to 100 (24):
BMP7, BPIFB3, CHIC2, COL9A1, COQ7, CPLX1, DCX, GRM5, GXYLT1, HAO1, LDB2, LOC422051, MBNL3, MSH4, MSRB3, NOVA1, NUCB2, PDC, SLTM, SOX5, SRSF10, TARP, TMPRSS3, ZBTB18

Transcript models since retired from RefSeq, score 80 or more (57):
XM_015278179, XM_015278415, XM_015288709, XM_015285733, XM_015290950, XM_015278253, XM_015278176, XM_004941881, XM_015290204, XM_015278174, XM_015279796, XM_015275618, XM_015281187, XM_420736, XM_015278245, XM_015278178, XM_419717, XM_421333, XM_015293739, XM_015278903, XM_015278173, XM_015278175, XM_004945080, XM_015278247, XM_015278177,
XM_015280092, XM_015278246, XM_015287364, XM_015279902, XM_015281430, XM_015289967, XM_015290218, XM_015290497, XM_015294116, XM_015278255, XM_004936967, XM_015281190, XM_004935375, XM_015278254, XM_015279789, XM_015290952, XM_015278910, XM_015291737, XM_015278249, XM_015290817, XM_015290948, XM_015285732, XM_015293738, XM_015290495, XM_015281639,
XM_015290496, XM_015284844, XM_015294302, XM_015279794, XM_015278248, XM_015290225, XM_015282785
